Organism: Homo sapiens
Source: Harmonizome dataset TISSUES Text-mining Tissue Protein Expression Evidence Scores
Set type: tissue
Association: protein-tissue associations from automated text-mining of biomedical literature
Measurement: association by text-mining

Genes (45):
BICD1 MAEL OTUB1 CCNJ KLHL2 ULK1 BMP6 DNAH12 DNAH14 RBX1 REV1 ATG7 NOTCH1 DNAH5 DNAH9 DYNC1H1 CHEK2 HSPB8 BUB1B KDM1A CUL1 LDLR PIWIL1 HTN3 DCTN1
SKP1 BBS2 UBE2S DYRK1A SMARCA2 UBE2K SFTPB JAK2 STX1A EIF4E LGALS4 GLB1 SPARC PRKN PTCH1 MGAM CDK1 DNM2 PTPN3 HSPD1

Set: germarium
Each ovariole consists of a germarium and a series of ovarial follicles. The germarium is a mass of undifferentiated cells that form oocytes, nurse cells, and follicular cells. (BRENDA Tissue and Enzyme Source Ontology, BTO_0004240)
